GO term: protein dephosphorylation
Species: Caenorhabditis elegans
Database: Gene Ontology annotations
Description: The process of removing one or more phosphoric residues from a protein.
Identifier: GO:0006470
Synonyms: protein amino acid dephosphorylation
Parent terms: is a dephosphorylation; is a protein modification process
Child terms with annotated genes: peptidyl-threonine dephosphorylation (1)
Aspect: biological process
Evidence codes: IMP mutant phenotype

Genes annotated directly (1):
- dep-1 (Receptor-type tyrosine-protein phosphatase dep-1): involved in, IMP (has input pat-3) PMID:28135265

Further genes annotated to more specific terms (1):
fem-2
